small fontanelles
Mus musculus, Mouse Genome Informatics, Mammalian Phenotype annotations of single-gene genotypes

an abnormally decreased size of one or more fontanelles for age-related norms

Identifier: MP:0030389
Synonyms: decreased fontanelle size; reduced fontanelle size; small fontanel; small fontanelle; small fontanels
Parent terms: is a abnormal fontanelle morphology

Genes whose perturbation gives this phenotype (1):
- Thrb (thyroid hormone receptor beta): Thrb<tm1.1Syc>/Thrb<tm1.1Syc> PMID:12677005; Thrb<tm1Olc>/Thrb<tm1Olc> PMID:17327419
